# Rhodamine 123

Organism: Homo sapiens
Source: DSigDB
Evidence: text mining of abstracts

Genes named with it (26):
- DDR2 (discoidin domain receptor tyrosine kinase 2): PMID 24167561, 22484209, 21514957, 21514957, 21290212
- HLP (hyperkeratosis lenticularis perstans): PMID 20636879, 21380815, 20955791, 23272261, 23272261, 24424534
- ABCC2 (ATP binding cassette subfamily C member 2): PMID 23916719, 22579010, 22579010, 19499568, 24912442, 24342362
- ATP1B1 (ATPase Na+/K+ transporting subunit beta 1): PMID 21651889, 21786221, 21452853, 23527191, 23685082, 22429509
- PGP (phosphoglycolate phosphatase): PMID 20204673, 21270970, 20499643, 21855355, 23158838, 23644103
- CYCS (cytochrome c, somatic): PMID 22098242, 23950101, 21131897, 22142698, 21541974, 22553399
- IDE (insulin degrading enzyme): PMID 22561258, 22334036, 20944813, 23359767, 23359767, 23872169
- BCL2 (BCL2 apoptosis regulator): PMID 19616831, 21892202, 21899552, 21671174, 24718967, 23950101
- AKR1B1 (aldo-keto reductase family 1 member B): PMID 21446406, 21871878, 22228402, 23665906, 24618581
- LDHA (lactate dehydrogenase A): PMID 21899552, 23950101, 23906406, 22609873, 24098758, 23618962
- ABCC3 (ATP binding cassette subfamily C member 3): PMID 20503931, 20660679, 21920506, 21591727, 22942241, 20950334
- CASP3 (caspase 3): PMID 21964741, 24821075, 21855355, 21892202, 21899552, 19774671
- CYGB (cytoglobin): PMID 20503931, 23589366, 24477677, 20636879, 24424534
- CYP2C8 (cytochrome P450 family 2 subfamily C member 8): PMID 22342442, 20636879, 24424534, 24424534, 24424534, 24424534
- NLRP1 (NLR family pyrin domain containing 1): PMID 21455704, 21892202, 24752286, 23727183, 24312774
- ABCA1 (ATP binding cassette subfamily A member 1): PMID 23349819, 22677519, 23355370, 23146037, 22609250
- ROS1 (ROS proto-oncogene 1, receptor tyrosine kinase): PMID 20655974, 20457212, 22342442, 20674676, 22561258, 22791932
- ABCG2 (ATP binding cassette subfamily G member 2 (JR blood group)): PMID 21419632, 20140680, 22079145, 24041929, 23490381, 22900779
- MAPK3 (mitogen-activated protein kinase 3): PMID 20640574, 22212563, 22233293, 23146037, 21290212, 20876799
- SLC52A2 (solute carrier family 52 member 2): PMID 20624464, 22570346, 20955791, 22363694, 20041327, 23272261
- SLC25A20 (solute carrier family 25 member 20): PMID 22405041, 23796781, 22799027, 20955791, 22228402, 21427588
- ATP8A2 (ATPase phospholipid transporting 8A2): PMID 23956986, 24065596, 21452853, 23685082, 20151456, 24256068
- PRDX2 (peroxiredoxin 2): PMID 21651889, 24498376, 21300828, 21315138, 21711510, 22788839
- HSD17B1 (hydroxysteroid 17-beta dehydrogenase 1): PMID 21315138, 23987071, 20361077, 21727766, 23104270
- CDT1 (chromatin licensing and DNA replication factor 1): PMID 22386863, 22457008, 23916719, 24322772, 24322772, 24704198
- CASP9 (caspase 9): PMID 22461663, 23727183, 23820203, 22553399, 25013541, 24655726
